Set: Leiomyosarcoma
Species: Homo sapiens
Database: Harmonizome dataset CTD Gene-Disease Associations
Description: A sarcoma containing large spindle cells of smooth muscle. Although it rarely occurs in soft tissue, it is common in the viscera. It is the most common soft tissue sarcoma of the gastrointestinal tract and uterus. The median age of patients is 60 years. (From Dorland, 27th ed; Holland et al., Cancer Medicine, 3d ed, p1865). A malignant smooth muscle cancer that can arise almost anywhere in the body, but is most common in the uterus, abdomen, or pelvis.|An uncommon, aggressive malignant smooth muscle neoplasm, usually occurring in post-menopausal women. It is characterized by a proliferation of neoplastic spindle cells. Morphologic variants include epithelioid, granular cell, inflammatory and myxoid leimyosarcomas. (Experimental Factor Ontology, EFO_0000564)
Link: http://ctdbase.org/detail.go?type=disease&acc=MESH:D007890
Set type: disease
Association: gene-disease associations by manual literature curation
Measurement: association by literature curation

Genes (160):
CSF3 HMGA1 PTGS2 DMD GSTP1 BCL2 CASP8 TYMP BAK1 ERBB2 GADD45A CASP9 CDKN1A ABCB1 MCL1 MDM2 IL6 CASP3 VEGFA TAP1 BAX PARP1 MGMT ABCC1 TNF
TNFRSF10B MYC BCL2L1 CD274 VCAM1 TOP2A FASLG FAS RRM2B TP53 TNFSF10 JUN EPO SOD2 BCL2L11 BIRC2 AXL CFLAR BRCA1 AKT1 IL1B NR1I2 ABCC5 TYMS CCNB1
EGR1 GDF15 H2AX ABCC3 STAT1 AURKA TFAP2A ABCG2 FDFT1 EGFR CASP2 APAF1 CDK2 BBC3 MAPK14 IER3 PROCR MCAM TNFSF9 MAPK3 BTG2 CAV1 CD44 CDKN1B FOSL1
RBM17 PRC1 PRKCD ABCC2 HMMR NFKBIA CAT GSTM1 CYCS EMP1 MAP3K1 BIRC3 BUB3 SAT1 BAD BUB1B HRAS WIF1 CEBPB ENPP2 BTG1 ALDH1A1 IFNG NRP1 MAP3K12
DPYD HSPA1A MAP1LC3B POR GPR137B FLT1 BID ABCB4 NFKB1 CCL2 SPARC BSCL2 PRNP CXCL8 CSF2 MAPK1 TNFAIP3 PLA2G4A BIN1 RUNX3 IL10 RELA E2F3 GPX1 ERBB4
THBS1 STK39 ICAM1 EMP3 CYP3A5 RPS27L CTNNB1 TP53I3 CEL EDNRB GPX3 CHEK2 TMSB4X BIRC5 CASP7 IER5 TUBA4A SGK1 CXCL11 IKBKB BTG3 ACKR3 F3 NOS2 TUBB
ID2 ATM BAG1 PMAIP1 HMGA2 RB1 SQSTM1 AIFM1 TNNI3 PCNA
